# Perianal anesthesia

Organism: Homo sapiens
Source: Human Phenotype Ontology gene annotations

Loss of sensation to the area of buttocks, perianal space and thighs.

Genes with this phenotype in their diseases (1):
- PTCRA (pre T cell antigen receptor alpha): immunodeficiency 126, susceptibility to (OMIM:620931, 1/1)

Identifier: HP:0034982
Parent terms: is a Hypoesthesia
